Organism: Drosophila melanogaster
Source: Alliance of Genome Resources curated wild-type expression

Genes expressed here (1):
- CCAP-R (Crustacean cardioactive peptide receptor): (wandering third instar larval stage, in situ reporter) PMID:30530644

Further genes annotated to more specific terms (21):
- cas (castor)
- CCHa1-R (CCHamide-1 receptor)
- dmrt99B (doublesex-Mab related 99B)
- elav (embryonic lethal abnormal vision)
- exex (extra-extra)
- fd59A (forkhead domain 59A)
- futsch (futsch)
- GlcAT-P (Glucuronyltransferase P)
- GluRIA (Glutamate receptor IA)
- lov (jim lovell)
- sd (scalloped)
- SNF4Agamma (SNF4/AMP-activated protein kinase gamma subunit)
- sNPF-R (short neuropeptide F receptor)
- Tbh (Tyramine beta hydroxylase)
- tup (tailup)
- vg (vestigial)
- VGlut (Vesicular glutamate transporter)
- Vmat (Vesicular monoamine transporter)
- Vsx1 (Visual system homeobox 1)
- zfh1 (Zn finger homeodomain 1)
- zld (zelda)

Structure: type II motor neuron
Neuron that is synapsed to a muscle via type II terminals. These terminals are characterized by the presence of dense core vesicles that store and release octopamine and the absence of T-bars and clear vesicles (Stocker et al., 2018). Type II motor neurons can be found in the adult and in the larva (Stocker et al., 2018).
Identifier: FBbt:00007681
Parent terms: is a motor neuron; is a octopaminergic neuron
Child terms with annotated genes: larval VUM motor neuron (21)
